Organism: Xenopus laevis
Source: Alliance of Genome Resources disease annotations
Evidence codes: IEA electronic annotation

Associated genes (1):
- casr.S (calcium-sensing receptor S homeolog): implicated via orthology, IEA based on CASR (Hsa)

Disease: familial hypocalciuric hypercalcemia 1
A familial hypocalciuric hypercalcemia that has material basis in heterozygous loss-of-function mutations in the CASR gene on chromosome 3q21.
Identifier: DOID:0060700
Synonyms: familial benign hypercalcemia 1; familial benign hypercalcemia type 1; familial hypocalciuric hypercalcemia, type 1; familial hypocalciuric hypercalcemia, type I; FBH1; FHH1
Parent terms: is a familial hypocalciuric hypercalcemia
